Organism: Xenopus tropicalis
Source: Gene Ontology annotations
Aspect: biological process
Evidence codes: IEA electronic annotation

Genes annotated directly (1):
- dcps (decapping enzyme, scavenger): acts upstream of or within, IEA

Further genes annotated to more specific terms (8):
- patl1 (protein associated with topoisomerase II homolog 1)
- lsm1 (LSM1 homolog, mRNA degradation associated)
- edc4
- dcp1b
- patl2 (protein associated with topoisomerase II homolog 2)
- dcp1a
- dcp2
- edc3

GO term: mRNA methylguanosine-cap decapping
Cleavage of the 5'-methylguanosine-cap of an mRNA. The methylguanosine-cap is present at the 5'-end of eukaryotic mRNAs. Decapping inactivates translation initiation and promotes 5'-to-3' decay of mRNA.
Identifier: GO:0110156
Parent terms: is a mRNA metabolic process; is a RNA decapping
Child terms with annotated genes: deadenylation-dependent decapping of nuclear-transcribed mRNA (7); deadenylation-independent decapping of nuclear-transcribed mRNA (4)
